Organism: Homo sapiens
Source: miEAA, GO Annotations indirect mature

microRNAs (1):
- hsa-miR-1-3p

microRNA set: L-ascorbic acid biosynthetic process (GO:0019853)
